Organism: Sus scrofa
Source: Gene Ontology annotations
Aspect: biological process
Evidence codes: IEA electronic annotation; ISS sequence or structural similarity

Genes annotated directly (2):
- C3 (complement C3): involved in, IEA; ISS
- THRSP (thyroid hormone responsive): involved in, IEA

Further genes annotated to more specific terms (9):
CNEP1R1, CTDNEP1, KAT5, NR1H3, SCARB1, SIK1, SLC27A1, SREBF1, TMX1

GO term: regulation of triglyceride biosynthetic process
Any process that modulates the rate, frequency, or extent of triglyceride biosynthesis. Triglyceride biosynthesis is the collection of chemical reactions and pathways resulting in the formation of triglyceride, any triester of glycerol.
Identifier: GO:0010866
Synonyms: regulation of triacylglycerol biosynthetic process
Parent terms: is a regulation of lipid biosynthetic process; is a regulation of triglyceride metabolic process
Regulates: regulates triglyceride biosynthetic process
Child terms with annotated genes: positive regulation of triglyceride biosynthetic process (7); negative regulation of triglyceride biosynthetic process (2)
